Organism: Homo sapiens
Source: Enrichr library BioPlex 2017
Set type: proteins that physically interact with the named protein or belong to its complex
Resource: http://bioplex.hms.harvard.edu/

Genes (11):
- COG6 (component of oligomeric golgi complex 6)
- DMD (dystrophin)
- DTNBP1 (dystrobrevin binding protein 1)
- FAM167A (family with sequence similarity 167 member A)
- FYCO1 (FYVE and coiled-coil domain autophagy adaptor 1)
- HMG20A (high mobility group 20A)
- POTEI (POTE ankyrin domain family member I)
- RAB30 (RAB30, member RAS oncogene family)
- SGF29 (SAGA complex associated factor 29)
- SNTG2 (syntrophin gamma 2)
- SPZ1 (spermatogenic leucine zipper 1)

Set: DTNA
